Transcription factor: MET32 (Met32p)
Species: Saccharomyces cerevisiae
Database: TFLink, small-scale evidence

Targets (10):
- MET16 (phosphoadenylyl-sulfate reductase (thioredoxin)): array technology/partial DNA sequence identification by hybridization,chromatin immunoprecipitation array,chromatin immunoprecipitation assay,northern blot,reverse transcription pcr [Yeastract]; PMID 15066780, 20392822, 19346491, 15343339, 22438580, 18308733 and 1 more
- MET28 (Met28p): array technology/partial DNA sequence identification by hybridization,chromatin immunoprecipitation array,electrophoretic mobility shift assay,northern blot,reverse transcription pcr [Yeastract]; PMID 19346491, 9799240, 22438580, 18308733, 24170807
- PDC6 (indolepyruvate decarboxylase 6): array technology/partial DNA sequence identification by hybridization,chromatin immunoprecipitation array,chromatin immunoprecipitation assay,electrophoretic mobility shift assay,quantitative reverse transcription pcr [Yeastract]; PMID 20392822, 19346491, 22438580, 22696679, 18794233, 24170807
- MUP1 (Mup1p): array technology/partial DNA sequence identification by hybridization,chromatin immunoprecipitation array,chromatin immunoprecipitation assay,northern blot [Yeastract]; PMID 19346491, 15343339, 22438580, 19940020, 18794233, 24170807
- MET17 (bifunctional cysteine synthase/O-acetylhomoserine aminocarboxypropyltransferase MET17): array technology/partial DNA sequence identification by hybridization,chromatin immunoprecipitation array,chromatin immunoprecipitation assay,inferred by curator,northern blot,reverse transcription pcr [ORegAnno,Yeastract]; PMID 24613342, 20392822, 19346491, 15343339, 26578589, 22438580 and 5 more
- YCT1 (Yct1p): array technology/partial DNA sequence identification by hybridization,chromatin immunoprecipitation array,tag visualisation by enzyme assay [Yeastract]; PMID 19346491, 17435223, 22438580, 22696679, 18794233, 24170807
- MET14 (adenylyl-sulfate kinase): array technology/partial DNA sequence identification by hybridization,chromatin immunoprecipitation array,chromatin immunoprecipitation assay,northern blot [Yeastract]; PMID 15343339, 22438580, 18794233, 24170807, 9199298
- MET3 (sulfate adenylyltransferase): array technology/partial DNA sequence identification by hybridization,chromatin immunoprecipitation array,inferred by curator,northern blot,reverse transcription pcr [ORegAnno,Yeastract]; PMID 19346491, 15343339, 26578589, 22438580, 18794233, 18308733 and 2 more
- GSH1 (glutamate--cysteine ligase): array technology/partial DNA sequence identification by hybridization,chromatin immunoprecipitation array,chromatin immunoprecipitation assay,northern blot,tag visualisation by enzyme assay [Yeastract]; PMID 10921921, 22438580, 24170807, 19346491
- MET22 (3'(2'),5'-bisphosphate nucleotidase): array technology/partial DNA sequence identification by hybridization,chromatin immunoprecipitation array,northern blot [Yeastract]; PMID 15343339, 22438580, 24170807, 19346491
